# MAPKAPK3 (MAPK activated protein kinase 3)

Organism: Homo sapiens
Source: KEA3, Cheng.PPI library
Content: binding partners compiled by Cheng and colleagues

Interacting proteins (17):
- TCF3 (transcription factor 3)
- NEDD4 (NEDD4 E3 ubiquitin protein ligase)
- COPS6 (COP9 signalosome subunit 6)
- NEDD4L (NEDD4 like E3 ubiquitin protein ligase)
- BMI1 (BMI1 proto-oncogene, polycomb ring finger)
- EPHX1 (epoxide hydrolase 1)
- MAPK13 (mitogen-activated protein kinase 13)
- SUMO3 (small ubiquitin like modifier 3)
- SMS (spermine synthase)
- MAPK14 (mitogen-activated protein kinase 14)
- MAPK11 (mitogen-activated protein kinase 11)
- RNF2 (ring finger protein 2)
- EEF2K (eukaryotic elongation factor 2 kinase)
- HSPB1 (heat shock protein family B (small) member 1)
- RAB2A (RAB2A, member RAS oncogene family)
- EEF2 (eukaryotic translation elongation factor 2)
- LNX1 (ligand of numb-protein X 1)
